Organism: Danio rerio
Source: Alliance of Genome Resources disease annotations
Evidence codes: IEA electronic annotation

Associated genes (1):
- map3k7 (mitogen-activated protein kinase kinase kinase 7): implicated via orthology, IEA based on MAP3K7 (Hsa)

Further genes annotated to more specific terms (1):
flna

Disease: frontometaphyseal dysplasia
An otopalatodigital syndrome spectrum disorder characterized by abnormal ossification and skeletal patterning of the axial and appendicular skeleton, facial dysmorphism, urogenital anomalies, and hearing loss.
Identifier: DOID:0111785
Synonyms: FMD
Parent terms: is a otopalatodigital syndrome spectrum disorder
Child terms with annotated genes: frontometaphyseal dysplasia 1 (1); frontometaphyseal dysplasia 2 (1)
